Organism: Xenopus laevis
Source: Xenbase phenotype annotations

Genes whose perturbation gives this phenotype (4):
- lhx8.L (LIM homeobox 8 L homeolog): morpholino injection PMID:22405964
- lhx8.S (LIM homeobox 8 S homeolog): morpholino injection PMID:22405964
- aldh1a2.L (aldehyde dehydrogenase 1 family member A2 L homeolog): morpholino injection PMID:22405964
- aldh1a2.S (aldehyde dehydrogenase 1 family member A2 S homeolog): morpholino injection PMID:22405964

Phenotype: abnormal roof of mouth morphology
Any unspecified morphological anomaly of the roof of mouth, such as, for example, abnormal shape or colour.
Identifier: XPO:0141311
Synonyms: abnormal morphology of roof of mouth
